Curated Gene Ontology annotations of one organism
Evidence codes: EXP inferred from experiment

nitrilase activity (molecular function, GO:0000257)
- nit (Aliphatic nitrilase): enables, EXP PMID:26521240

Organism: Sinorhizobium fredii HH103
